Gene set: intraabdominal
Species: Homo sapiens
Database: Harmonizome dataset GeneRIF Biological Term Annotations
Set type: biological term
Association: gene-biological term associations from literature-supported statements describing functions of genes
Measurement: association by literature curation

Genes (12):
PPARG, ALK, CALCA, VEGFC, TNF, PPY, AR, INS, JAK2, FLT4, LEP, RBP4
